# ARPC2

Organism: Homo sapiens
Source: Harmonizome dataset Pathway Commons Protein-Protein Interactions
Set type: interacting protein
Association: protein-protein associations from low-throughput or high-throughput protein-protein interaction data
Measurement: association by data aggregation

actin related protein 2/3 complex, subunit 2, 34kDa. This gene encodes one of seven subunits of the human Arp2/3 protein complex. The Arp2/3 protein complex has been implicated in the control of actin polymerization in cells and has been conserved through evolution. The exact role of the protein encoded by this gene, the p34 subunit, has yet to be determined. Two alternatively spliced variants have been characterized to date. Additional alternatively spliced variants have been described but their full length nature has not been determined. [provided by RefSeq, Jul 2008] (NCBI Entrez Gene Database, 10109)

Genes (485):
AARSD1 ABI1 ABI2 ABLIM1 ABLIM3 ACAD11 ACAD8 ACTA1 ACTA2 ACTB ACTBL2 ACTC1 ACTG1 ACTG2 ACTN1 ACTN3 ACTN4 ACTR2 ACTR3 ACTR3B AKAP9 ANAPC5 ANKFY1 ANP32B ANXA2
ANXA6 AP2A1 AP2B1 AP2M1 AP2S1 ARPC1A ARPC1B ARPC3 ARPC4 ARPC5 ARPC5L ASB2 ATAD3A ATG2A ATP5F1A AURKA BAG3 BCLAF1 BICD1 BRD8 BRK1 CALU CAMK2D CAPZB CBLB
CBR1 CCAR1 CCDC106 CCM2L CCP110 CD59 CDC16 CDC42 CDC5L CDH1 CDK2 CEP97 CFL1 CFL2 CGN CHM CLASP2 CLCF1 CNN1 COPB2 COPG2 CORO1B CORO1C CPSF6 CPT1A
CTNNB1 CTTN CWC15 CWC27 CYFIP2 DAPK3 DBN1 DDX39A DDX39B DDX3X DDX41 DDX5 DDX50 DDX6 DHX9 DLD DLGAP4 DLST DNAJA2 DNTTIP1 DST DUT DYNLL1 EDC4 EEF1A1
EEF1A2 EEF1G EEF2 EGFR EIF4A1 EIF4A3 EPB41L5 EPPK1 ESR1 ESR2 FAM120A FIP1L1 FLG FLII FLNA FLNB FLNC FMR1 FSCN1 FTSJ3 FUBP1 GAB1 GFAP GIGYF1 GMFB
GNB3 GNL2 GNL3 GOLGA3 GOLGA4 GRB2 GRWD1 GSN GSPT1 GSTM1 GSTM3 GSTP1 GTF3C1 GTF3C4 GTF3C5 GTPBP4 H1-2 H2AC19 H2BC9 H3C2 H4C6 HADHB HCFC1 HCFC2 HEATR4
HLA-B HNRNPA1 HNRNPA2B1 HNRNPF HNRNPH1 HNRNPH2 HNRNPK HNRNPU HP1BP3 HR HSP90AB1 HSPA1L HSPA5 HSPA6 HSPA8 HSPB1 HSPD1 HTATSF1 HTRA1 ILF3 IMPDH2 INPP5D INPP5J INPP5K INPPL1
IPO7 IQGAP1 ITPR3 KATNAL2 KHDRBS1 KRI1 KRT17 KRT18 KRT7 KRT8 LAD1 LAP3 LARP1 LAS1L LIMA1 LMNA LMO7 LONP1 LRRC1 LRRC59 LRRFIP2 LRRK2 LUC7L2 LUZP1 LYAR
MATR3 MED1 MED12 MED13 MED14 MED15 MED16 MED17 MED23 MED24 MED25 MED27 MED4 MED6 MED8 METTL1 MIDEAS MPRIP MRPL44 MRPL45 MRPS15 MRPS2 MRPS21 MRPS22 MRPS27
MRPS31 MRPS5 MRPS9 MTA2 MTR MYBBP1A MYH10 MYH14 MYH9 MYL12A MYL6 MYLK2 MYO18A MYO1A MYO1B MYO1C MYO3B MYO6 NAT10 NBPF8 NCBP1 NCK1 NCK2 NCKAP1 NCOA3
NEXN NIF3L1 NONO NOP56 NPM1 NRF1 NRIP1 NSUN2 NUCLEOLIN NUP205 PABPC1 PABPC1L PABPC3 PABPC5 PARD3 PAWR PBRM1 PCMT1 PDCD6 PDGFB PDGFRB PDLIM7 PELP1 PES1 PFDN5
PFN1 PFN2 PFN3 PHGDH PIK3C2A PIK3C2B PIK3C2G PIK3CA PIK3CB PIK3CD PIK3CG PIK3R1 PIK3R2 PIK3R3 PIK3R4 PIK3R5 PIK3R6 PIP4K2A PIP4K2B PIP5K1A PIP5K1B PIP5K1C PKM PKP3 PLEC
PLS3 PPIA PPP1CB PPP1R12A PPP1R9B PPP2R5D PPP3CA PPP6R3 PRDX1 PRDX3 PRDX4 PREPL PRKACA PRKACB PRKDC PRKRA PRMT5 PROSER2 PRPF31 PRPH PRRC2C PSMD1 PTBP1 PTCD3 PTPN11
PUS1 RAC1 RAC2 RACGAP1 RACK1 RAI14 RALY RANGAP1 RBBP7 RBM10 RBM14 RBM25 RBM43 RBM47 RBMXL2 RCC2 RHOU RMDN3 RPA1 RPA2 RPF2 RPL10 RPL12 RPL13AP3 RPL17
RPL18 RPL18A RPL21 RPL23 RPL23A RPL24 RPL26 RPL27 RPL27A RPL29 RPL3 RPL30 RPL31 RPL32 RPL35A RPL36 RPL36AL RPL3L RPL4 RPL7 RPL7A RPLP0 RPLP2 RPS11 RPS13
RPS14 RPS15A RPS16 RPS18 RPS20 RPS23 RPS24 RPS25 RPS26 RPS27L RPS28 RPS3 RPS3A RPS4X RPS4Y1 RPS5 RPS6 RPS7 RPS8 RPS9 RRBP1 RRP12 RTCB RUVBL1 RUVBL2
S100A6 SAFB2 SCIN SCN1A SERBP1 SERPINH1 SF3A1 SF3B3 SH3GL1 SH3GLB1 SHC1 SHMT2 SIN3A SIPA1L2 SLC25A3 SLC25A4 SLC7A6 SMARCA5 SMARCC2 SMC1A SMN2 SMTN SMU1 SND1 SNRPD2
SOS1 SPECC1 SPECC1L SPRR1B SPTAN1 SPTBN1 SRP14 SRP9 SRSF10 SRSF2 SRSF5 SSBP1 SSH1 SSR1 SUMO1 SUMO2 SVIL SYNGAP1 SYNPO TAF15 TAOK2 TCOF1 TEX10 THG1L THOC6
THRAP3 TMOD3 TNPO3 TOGARAM1 TOM1L1 TPD52L2 TPM1 TPM2 TPRKB TRAF6 TRIM24 TUBA1B TUBA4A TUBB TUBB3 TUBB4B TUFM UACA UBB UBC UBE2Q2 UGDH VAV2 VAV3 VCL
VCP VIM WAS WASF1 WASF2 WASL WDR1 WDR18 WDR62 XRCC6

Link: http://www.ncbi.nlm.nih.gov/gene/10109
